Disease: retinal degeneration
Species: Rattus norvegicus
Database: Rat Genome Database disease ontology annotations
Description: A retinal disease that is characterized by deterioration of the retina caused by the progressive and eventual death of the cells of the retina.
Identifier: DOID:8466
Synonyms: degeneration of retina; retina degeneration; retinal degenerations
Parent terms: is a retinal disease; is a eye degenerative disease
Child terms with annotated genes: Bietti crystalline corneoretinal dystrophy (3); infantile cerebellar-retinal degeneration (2); late-onset retinal degeneration (4); Senior-Loken syndrome 7 (1); Zeitz-Han retinal dystrophy (1); enhanced S-cone syndrome (3); hereditary spastic paraplegia 15 (1); Joubert syndrome 4 (3); Sveinsson chorioretinal atrophy (2); pigmented paravenous chorioretinal atrophy (1); snowflake vitreoretinal degeneration (1); retinitis pigmentosa (259); peripheral retinal degeneration (2); retinal drusen (3); macular degeneration (158); retinoschisis (4); fundus dystrophy (424); High Myopia with Cataract and Vitreoretinal Degeneration (1); Hyaloideoretinal Degeneration of Wagner (2); Choroideremia (3)
Further genes annotated only to more specific terms: 467
Evidence codes: IDA direct assay; IEP expression pattern; IMP mutant phenotype; ISO sequence orthology; ISS sequence or structural similarity

Genes annotated directly (100):
- Ahi1 (Abelson helper integration site 1): ISO from CTD PMID:20081859
- Slc6a6 (solute carrier family 6 member 6): ISO from ClinVar PMID:25741868
- Ift80 (intraflagellar transport 80): ISO from CTD PMID:17468754
- Hdac4 (histone deacetylase 4): treatment, ISO PMID:19131628
- Abca4 (ATP binding cassette subfamily A member 4): ISO from ClinVar PMID:10090887; ISO PMID:19553623; ISO PMID:22661473
- Cp (ceruloplasmin): ISO from CTD PMID:12572680
- Bard1 (BRCA1 associated RING domain 1): IEP PMID:29713904
- Mt2 (metallothionein 2): ISO PMID:23132798
- Rpe65 (retinoid isomerohydrolase RPE65): ISO from CTD PMID:24849605
- Ttc8 (tetratricopeptide repeat domain 8): ISO from OMIA PMID:22065099
- Rere (arginine-glutamic acid dipeptide repeats): ISO PMID:33742727
- Crx (cone-rod homeobox): ISO from CTD PMID:9792858
- Prnp (prion protein): IEP PMID:34781030
- Il6st (interleukin 6 cytokine family signal transducer): ISO PMID:19948961
- Ofd1 (Ofd1 centriole and centriolar satellite protein): IEP PMID:27196396
- Bcl2 (BCL2, apoptosis regulator): IEP PMID:24166353; ISO from CTD PMID:8692941 | treatment, ISO PMID:10704489
- Dmd (dystrophin): disease progression, IEP PMID:10359335
- Gpx4 (glutathione peroxidase 4): IEP PMID:34781030
- C3 (complement C3): IEP PMID:21467172; IEP PMID:21571681
- Rdh12 (retinol dehydrogenase 12): ISO from CTD PMID:16269441
- Rho (rhodopsin): ISO PMID:17525223; ISO from CTD PMID:27233447
- Asns (asparagine synthetase (glutamine-hydrolyzing)): IEP PMID:29713904
- Serpinf1 (serpin family F member 1): treatment, ISO PMID:10600408
- Acsl3 (acyl-CoA synthetase long-chain family member 3): IEP PMID:34781030
- Cwc27 (CWC27 spliceosome associated cyclophilin): ISO from ClinVar PMID:25741868
- Mertk (MER proto-oncogene, tyrosine kinase): treatment, IDA PMID:11592982
- Nmnat1 (nicotinamide nucleotide adenylyltransferase 1): ISO from ClinVar PMID:20301475; ISO from CTD PMID:22842230; ISS from MouseDO
- Esr2 (estrogen receptor 2): ISO PMID:19799898
- Mt3 (metallothionein 3): ISO PMID:23132798
- Myrf (myelin regulatory factor): ISO PMID:31048900
- Ccl2 (C-C motif chemokine ligand 2): ISO from CTD PMID:20361964
- Edn1 (endothelin 1): ISO PMID:16129094; ISO PMID:22729434
- Rd3 (RD3 regulator of GUCY2D): ISO PMID:17186464
- Crygc (crystallin, gamma C): IDA PMID:16602829
- Clu (clusterin): treatment, IEP PMID:18085470
- Cep290 (centrosomal protein 290): ISO PMID:16632484 | onset, ISO PMID:26936822
- Inhba (inhibin subunit beta A): IEP PMID:29713904
- Mfrp (membrane frizzled-related protein): ISO PMID:12140190 | treatment, ISO PMID:22142163
- Ccdc66 (coiled-coil domain containing 66): ISO from OMIA PMID:17327822
- Rpgr (retinitis pigmentosa GTPase regulator): ISO from ClinVar PMID:10932196; ISO PMID:15671266; ISO from CTD PMID:19430481
- Hadhb (hydroxyacyl-CoA dehydrogenase trifunctional multienzyme complex subunit beta): ISO from ClinVar PMID:25741868
- Lck (LCK proto-oncogene, Src family tyrosine kinase): IEP PMID:29713904
- Hgf (hepatocyte growth factor): treatment, ISO PMID:15505072
- Wdr36 (WD repeat domain 36): ISO PMID:20631153
- Pf4 (platelet factor 4): IEP PMID:29713904
- Acvr1c (activin A receptor type 1C): IEP PMID:29713904
- Tfpi2 (tissue factor pathway inhibitor 2): ISO PMID:15184935
- Sh3rf1 (SH3 domain containing ring finger 1): IEP PMID:29713904
- Crh (corticotropin releasing hormone): IEP PMID:29713904
- Gli3 (GLI family zinc finger 3): ISO from ClinVar PMID:25741868
- Epo (erythropoietin): treatment, ISO PMID:21421996
- Ift172 (intraflagellar transport 172): ISS from MouseDO
- Optn (optineurin): ISO PMID:20388642
- Hfe (homeostatic iron regulator): ISO PMID:19715555
- Nrl (neural retina leucine zipper): ISO from CTD PMID:15591106
- Ripk3 (receptor-interacting serine-threonine kinase 3): ISO PMID:23954861
- Pkd2 (polycystin 2, transient receptor potential cation channel): ISO PMID:16943309
- Fscn2 (fascin actin-bundling protein 2, retinal): ISS from MouseDO
- Prph2 (peripherin 2): ISO PMID:10888879; ISO PMID:18050133; ISO PMID:2918924; 2 more
- Rpgrip1l (Rpgrip1-like): ISO from CTD PMID:19430481
- Clcn7 (Cl-/H+ antiporter 7): ISO PMID:11207362
- Mt1a (metallothionein 1a): ISO PMID:23132798
- Saxo6 (stabilizer of axonemal microtubules 6): ISS from MouseDO
- Sod1 (superoxide dismutase 1): ISO from CTD PMID:16741961
- Atg7 (autophagy related 7): exacerbates, ISO PMID:23341467
- Cx3cr1 (C-X3-C motif chemokine receptor 1): ISO from CTD PMID:20361964; ISO PMID:22545116
- Pak3 (p21 (RAC1) activated kinase 3): ISO PMID:16505058
- Cfh (complement factor H): IEP PMID:21467172
- Cfb (complement factor B): treatment, IEP PMID:21467172
- Stk38l (serine/threonine kinase 38 like): ISO from OMIA PMID:10409424
- Ntf4 (neurotrophin 4): ISO from CTD PMID:34045544
- Oca2 (OCA2 melanosomal transmembrane protein): ISO from ClinVar PMID:10905897
- Fcgr1a (Fc gamma receptor 1A): IEP PMID:29713904
- Gdnf (glial cell derived neurotrophic factor): ISO from CTD PMID:17935603
- Kcnh8 (potassium voltage-gated channel subfamily H member 8): IEP PMID:29713904
- Cnnm4 (cyclin and CBS domain divalent metal cation transport mediator 4): ISO from ClinVar PMID:25741868
- Bbs4 (Bardet-Biedl syndrome 4): severity, ISO PMID:23943788
- Ccl7 (C-C motif chemokine ligand 7): ISO PMID:16270028
- Slc4a3 (solute carrier family 4 member 3): ISO from OMIA PMID:21738669
- Pak4 (p21 (RAC1) activated kinase 4): ISO PMID:16505058
- Cdkn1a (cyclin-dependent kinase inhibitor 1A): IEP PMID:29713904
- Impdh1 (inosine monophosphate dehydrogenase 1): ISO PMID:11875049; ISO PMID:14981049
- Rom1 (retinal outer segment membrane protein 1): ISO PMID:10802659
- Bax (BCL2 associated X, apoptosis regulator): IEP PMID:24166353
- Card9 (caspase recruitment domain family, member 9): IEP PMID:29713904
- Kcnj10 (potassium inwardly-rectifying channel, subfamily J, member 10): IEP PMID:22055109
- Nos3 (nitric oxide synthase 3): IEP PMID:16209285 | treatment, IDA PMID:16209285
- Arg2 (arginase 2): ISO from CTD PMID:30618589
- Ccr2 (C-C motif chemokine receptor 2): ISO PMID:23022404
- Vdr (vitamin D receptor): IEP PMID:29713904
- Gpr179 (G protein-coupled receptor 179): ISO from ClinVar PMID:22325361
- Tbx5 (T-box transcription factor 5): IEP PMID:29713904
- Sox2 (SRY-box transcription factor 2): IEP PMID:31933849
- Phlda1 (pleckstrin homology-like domain, family A, member 1): IEP PMID:29713904
- Slc1a1 (solute carrier family 1 member 1): ISO from CTD PMID:28703795
- Bdnf (brain-derived neurotrophic factor): ISO PMID:12764104; ISO PMID:17525224 | treatment, IDA PMID:12454046; ISO PMID:16123443
- Ptprc (protein tyrosine phosphatase, receptor type, C): IEP PMID:29713904
- Gucy2f (guanylate cyclase 2F): ISO PMID:15718098
- Lcn2 (lipocalin 2): ameliorates, IMP PMID:30574656 | exacerbates, IDA PMID:30574656
- Pde6b (phosphodiesterase 6B): ISO from CTD PMID:16123450; ISS from MouseDO
